Organism: Caenorhabditis elegans
Source: WormEnrichr library GO Biological Process 2018
Set type: genes annotated to a Gene Ontology biological process

Genes (11):
exos-2, exos-4.2, exos-4.1, pelo-1, dis-3, exos-8, crn-5, gld-4, exos-7, exos-3, exos-9

Gene set: rRNA catabolic process (GO:0016075)
